Organism: Homo sapiens
Source: Harmonizome dataset GDSC Cell Line Gene Expression Profiles
Set type: cell line
Association: gene-cell line associations by differential expression of gene across cell lines
Measurement: gene expression by microarray

High expression (208):
PDK4, SFT2D2, GRSF1, SLC27A3, CHMP1B, RFPL2, EN2, MERTK, RFPL3, SLC39A6, ASH1L, SLC31A1, APOLD1, CTLA4, PTP4A1, APOD, VGF, CYTH3, CREM, PPARA, ITGA9, PDE3A, COPA, PRKD3, GABRA5,
CEMIP, FNDC3A, SLC16A6, MCTP2, MOCOS, RBPJL, PLD1, MCF2, TRIM62, NAV2, SLC30A4, ATP10A, DYNLT3, AP4E1, CREB5, ADCY1, CACNA1E, WIPI1, FBLN5, ANKRD53, CALU, CDX4, SH3BP5, ASB4, POLG2,
CRYGA, ITIH5, PAEP, TEAD1, XYLB, CCL1, LMAN1, GPR161, UGGT1, TNP1, DCAKD, ANGPTL3, NR4A3, ATF7, SOCS3, PDE4B, OXNAD1, PRKAR1A, TPMT, OR3A2, STAB1, EMC1, BTD, SERPINC1, CTNNB1,
CSPG4, PITX3, OLFM1, COG5, GIPR, BIN3, G3BP2, MKLN1, DFFA, SLC7A2, CRYBA4, CACNG5, POM121, SEMA5A, SPAM1, PRKCD, EDN3, MYEF2, ZFYVE16, OCA2, SRY, CSNK1G1, PRUNE2, FEZF2, PMEL,
LPAR6, FAHD2A, ZNF471, CYSLTR2, RNF125, B3GAT1, PLEKHA5, SLC19A2, MMP8, TBX19, BSG, FRMD4A, LAMA1, SLC26A2, MRPL35, XPO4, TAS2R13, ANKRD28, PIGN, FKBP14, MAD1L1, MDH1, PLOD3, ADAMTS20, CTSL,
TIMM10B, CBL, IL3, ACTL7A, IL5, NUP93, HCRT, PDE6H, SPG21, SCARB2, ITGB8, ITGA7, MRPL44, SSH1, ZNF343, TYR, HBP1, IL1RAP, HSPE1, NDUFA8, NPHP1, CDH19, DUS4L, NXT2, ABCF2,
QPCT, TOMM22, SLC6A15, CDK2, MITF, USP36, TNFSF11, MAGEB2, GIMAP4, MREG, NDUFS3, DDOST, TYRP1, SLC45A2, IQCE, CRTAC1, SORBS1, ATP6V0A4, CACNA1S, ATOX1, IGSF3, DRD4, RNF144A, CDKN2B, POLR1F,
FUT5, POP5, ZKSCAN5, CAPN7, CHL1, CES1P1, SLCO5A1, ECE2, LIM2, LRRC59, HMBOX1, MYBPC3, KRT36, STYXL1, ATP6V1G1, FARP2, SLC41A3, SDC3, CD5L, NCK2, MATN1, MYH7, TBL2, RETN, GPR143,
AQP8, RNF19A, PDIA3, ARNT, NPAS2, CLDN17, NOL8, HTR5A

Low expression (139):
- PPP6R1 (protein phosphatase 6 regulatory subunit 1)
- PSKH1 (protein serine kinase H1)
- NUMB (NUMB endocytic adaptor protein)
- PPP1R12B (protein phosphatase 1 regulatory subunit 12B)
- TXNRD2 (thioredoxin reductase 2)
- TIMM17B (translocase of inner mitochondrial membrane 17B)
- HIRIP3 (HIRA interacting protein 3)
- JRK (Jrk helix-turn-helix protein)
- RGS12 (regulator of G protein signaling 12)
- TAGLN (transgelin)
- BTBD7 (BTB domain containing 7)
- GNL1 (G protein nucleolar 1)
- COL1A2 (collagen type I alpha 2 chain)
- TRPV1 (transient receptor potential cation channel subfamily V member 1)
- SIRT6 (sirtuin 6)
- STARD3 (StAR related lipid transfer domain containing 3)
- TMEM160 (transmembrane protein 160)
- PIAS4 (protein inhibitor of activated STAT 4)
- SH2B1 (SH2B adaptor protein 1)
- SCAND1 (SCAN domain containing 1)
- HLA-DOA (major histocompatibility complex, class II, DO alpha)
- PLXNA3 (plexin A3)
- HSPBP1 (HSPA (Hsp70) binding protein 1)
- PSMB6 (proteasome 20S subunit beta 6)
- BICRA (BRD4 interacting chromatin remodeling complex associated protein)
- RBM22 (RNA binding motif protein 22)
- ACTR1B (actin related protein 1B)
- STRN4 (striatin 4)
- SRA1 (steroid receptor RNA activator 1)
- RCE1 (Ras converting CAAX endopeptidase 1)
- RBPJ (recombination signal binding protein for immunoglobulin kappa J region)
- FBXW4 (F-box and WD repeat domain containing 4)
- CEACAM6 (CEA cell adhesion molecule 6)
- RPL36AL (ribosomal protein L36a like)
- PKNOX1 (PBX/knotted 1 homeobox 1)
- CBX5 (chromobox 5)
- GPLD1 (glycosylphosphatidylinositol specific phospholipase D1)
- GPSM3 (G protein signaling modulator 3)
- ACTR1A (actin related protein 1A)
- NEDD8 (NEDD8 ubiquitin like modifier)
- NUCKS1 (nuclear casein kinase and cyclin dependent kinase substrate 1)
- TBC1D17 (TBC1 domain family member 17)
- RNF167 (ring finger protein 167)
- PHC3 (polyhomeotic homolog 3)
- GRM7 (glutamate metabotropic receptor 7)
- MAPK8 (mitogen-activated protein kinase 8)
- ZNF410 (zinc finger protein 410)
- CEP43 (centrosomal protein 43)
- SNW1 (SNW domain containing 1)
- SLC25A10 (solute carrier family 25 member 10)
- ERH (ERH mRNA splicing and mitosis factor)
- CACNB1 (calcium voltage-gated channel auxiliary subunit beta 1)
- NPR2 (natriuretic peptide receptor 2)
- PLEK (pleckstrin)
- SBNO2 (strawberry notch homolog 2)
- KPTN (kaptin, actin binding protein)
- ATL2 (atlastin GTPase 2)
- STK11 (serine/threonine kinase 11)
- CLASRP (CLK4 associating serine/arginine rich protein)
- PNPLA2 (patatin like domain 2, triacylglycerol lipase)
- MCRS1 (microspherule protein 1)
- CYP2B7P (cytochrome P450 family 2 subfamily B member 7, pseudogene)
- MMACHC (metabolism of cobalamin associated C)
- ALOX5 (arachidonate 5-lipoxygenase)
- ZBTB44 (zinc finger and BTB domain containing 44)
- TRAFD1 (TRAF-type zinc finger domain containing 1)
- CDKAL1 (CDKAL1 threonylcarbamoyladenosine tRNA methylthiotransferase)
- E4F1 (E4F transcription factor 1)
- PITPNM1 (phosphatidylinositol transfer protein membrane associated 1)
- IRF9 (interferon regulatory factor 9)
- RANBP3 (RAN binding protein 3)
- UBE2D1 (ubiquitin conjugating enzyme E2 D1)
- HDAC2 (histone deacetylase 2)
- PEX26 (peroxisomal biogenesis factor 26)
- MEST (mesoderm specific transcript)
- RAB1B (RAB1B, member RAS oncogene family)
- DGCR8 (DGCR8 microprocessor complex subunit)
- NDST2 (N-deacetylase and N-sulfotransferase 2)
- ZNF768 (zinc finger protein 768)
- RBM25 (RNA binding motif protein 25)
- RPS6KB2 (ribosomal protein S6 kinase B2)
- AQP4 (aquaporin 4)
- VEZT (vezatin, adherens junctions transmembrane protein)
- DOP1A (DOP1 leucine zipper like protein A)
- LSR (lipolysis stimulated lipoprotein receptor)
- ZNF580 (zinc finger protein 580)
- CLTB (clathrin light chain B)
- CLK4 (CDC like kinase 4)
- LAD1 (ladinin 1)
- MCUB (mitochondrial calcium uniporter dominant negative subunit beta)
- CHST8 (carbohydrate sulfotransferase 8)
- GABARAP (GABA type A receptor-associated protein)
- IDH2 (isocitrate dehydrogenase (NADP(+)) 2)
- XPNPEP1 (X-prolyl aminopeptidase 1)
- ARHGAP24 (Rho GTPase activating protein 24)
- FBXL6 (F-box and leucine rich repeat protein 6)
- PIGO (phosphatidylinositol glycan anchor biosynthesis class O)
- GTF3C5 (general transcription factor IIIC subunit 5)
- INTS7 (integrator complex subunit 7)
- NSD2 (nuclear receptor binding SET domain protein 2)
- MAP2K7 (mitogen-activated protein kinase kinase 7)
- DOK2 (docking protein 2)
- BMP15 (bone morphogenetic protein 15)
- NEIL1 (nei like DNA glycosylase 1)
- PLCE1 (phospholipase C epsilon 1)
- NOC4L (nucleolar complex associated 4 homolog)
- DCLRE1C (DNA cross-link repair 1C)
- CAPN10 (calpain 10)
- MAP3K3 (mitogen-activated protein kinase kinase kinase 3)
- CAMK2G (calcium/calmodulin dependent protein kinase II gamma)
- IKBKG (inhibitor of nuclear factor kappa B kinase regulatory subunit gamma)
- ZNHIT2 (zinc finger HIT-type containing 2)
- DRC8 (dynein regulatory complex subunit 8)
- ADGRB3 (adhesion G protein-coupled receptor B3)
- DDX23 (DEAD-box helicase 23)
- TIMM22 (translocase of inner mitochondrial membrane 22)
- TIAL1 (TIA1 cytotoxic granule associated RNA binding protein like 1)
- SLC75A1 (solute carrier family 75 member 1)
- U2AF2 (U2 small nuclear RNA auxiliary factor 2)
- B4GALT7 (beta-1,4-galactosyltransferase 7)
- H3-3A (H3.3 histone A)
- MTRF1L (mitochondrial translation release factor 1 like)
- SYT1 (synaptotagmin 1)
- UBAP1 (ubiquitin associated protein 1)
- PGAP3 (post-GPI attachment to proteins phospholipase 3)
- NEURL1 (neuralized E3 ubiquitin protein ligase 1)
- KIF1C (kinesin family member 1C)
- ZNF211 (zinc finger protein 211)
- DICER1 (dicer 1, ribonuclease III)
- SLC4A4 (solute carrier family 4 member 4)
- DCUN1D2 (defective in cullin neddylation 1 domain containing 2)
- ARID4A (AT-rich interaction domain 4A)
- MXD3 (MAX dimerization protein 3)
- CNOT2 (CCR4-NOT transcription complex subunit 2)
- CNOT6 (CCR4-NOT transcription complex subunit 6)
- MOBP (myelin associated oligodendrocyte basic protein)
- TRIM8 (tripartite motif containing 8)
- SF3B5 (splicing factor 3b subunit 5)
- MAML1 (mastermind like transcriptional coactivator 1)

Set: G-361
Homo sapiens (human); skin; malignant melanoma cell line; established from a 31 year old caucasian male. (BRENDA Tissue and Enzyme Source Ontology, BTO_0001584)
